Organism: Homo sapiens
Source: Harmonizome dataset HMDB Metabolites of Enzymes
Set type: metabolite
Association: protein-metabolite associations by manual literature curation
Measurement: association by literature curation

Genes (34):
APOA5, DGAT2, PNPLA4, PNPLA3, CEL, APOE, LIPA, LPL, DGAT1, CPT2, CPT1B, LIPF, CETP, P4HB, CD36, CPT1A, MOGAT2, APOA1, LIPE, LIPC, MOGAT3, APOA4, SLC27A1, PNLIPRP1, MOGAT1,
MGLL, PNLIPRP2, APOC3, MTTP, CES1, PLB1, PNLIP, APOB, LIPG

Gene list: TG(22:4(7Z,10Z,13Z,16Z)/24:1(15Z)/22:5(4Z,7Z,10Z,13Z,16Z))
Link: http://www.hmdb.ca/metabolites/HMDB54767
